Organism: Homo sapiens
Source: Gene Ontology annotations
Aspect: biological process
Evidence codes: IEA electronic annotation; ISS sequence or structural similarity

Genes annotated directly (1):
- RIPK3 (receptor interacting serine/threonine kinase 3): involved in, ISS; IEA

Further genes annotated to more specific terms (2):
- FADD (Fas associated via death domain)
- TSC22D3 (TSC22 domain family member 3)

GO term: regulation of activation-induced cell death of T cells
Any process that modulates the occurrence or rate of activation-induced cell death of T cells.
Identifier: GO:0070235
Synonyms: regulation of activation-induced cell death of T lymphocytes; regulation of activation-induced cell death of T-cells; regulation of activation-induced cell death of T-lymphocytes
Parent terms: is a regulation of immune system process; is a regulation of T cell apoptotic process
Regulates: regulates activation-induced cell death of T cells
Child terms with annotated genes: negative regulation of activation-induced cell death of T cells (2)
